Gene list: LINC00358
Species: Homo sapiens
Database: Enrichr library lncHUB lncRNA Co-Expression
Set type: genes whose expression correlates most with the named gene across public RNA-seq samples
Resource: https://amp.pharm.mssm.edu/lnchub/

Genes (100):
- ADAMTS14 (ADAM metallopeptidase with thrombospondin type 1 motif 14)
- ADAMTS2 (ADAM metallopeptidase with thrombospondin type 1 motif 2)
- ADORA1 (adenosine A1 receptor)
- AK1 (adenylate kinase 1)
- ALOX5 (arachidonate 5-lipoxygenase)
- AZIN2 (antizyme inhibitor 2)
- BLACAT1 (BLACAT1 overlapping LEMD1 locus)
- BMP1 (bone morphogenetic protein 1)
- C10orf55 (chromosome 10 putative open reading frame 55)
- C1QL2 (complement C1q like 2)
- CATSPER1 (cation channel sperm associated 1)
- CCL13 (C-C motif chemokine ligand 13)
- CDC25B (cell division cycle 25B)
- CEMIP (cell migration inducing hyaluronidase 1)
- CHMP7 (charged multivesicular body protein 7)
- CHST1 (carbohydrate sulfotransferase 1)
- CKLF (chemokine like factor)
- CKLF-CMTM1 (CKLF-CMTM1 readthrough)
- CMTM3 (CKLF like MARVEL transmembrane domain containing 3)
- CNN2 (calponin 2)
- COL1A1 (collagen type I alpha 1 chain)
- COL5A1 (collagen type V alpha 1 chain)
- COL6A1 (collagen type VI alpha 1 chain)
- COL6A2 (collagen type VI alpha 2 chain)
- COL6A5 (collagen type VI alpha 5 chain)
- COL8A1 (collagen type VIII alpha 1 chain)
- COL8A2 (collagen type VIII alpha 2 chain)
- CSF2 (colony stimulating factor 2)
- CTHRC1 (collagen triple helix repeat containing 1)
- CXCL14 (C-X-C motif chemokine ligand 14)
- DRAP1 (DR1 associated protein 1)
- EIF4E1B (eukaryotic translation initiation factor 4E family member 1B)
- FAM20A (FAM20A golgi associated secretory pathway pseudokinase)
- FAP (fibroblast activation protein alpha)
- FCER1G (Fc epsilon receptor Ig)
- FHOD1 (formin homology 2 domain containing 1)
- FN1 (fibronectin 1)
- FOXF2 (forkhead box F2)
- FUCA1 (alpha-L-fucosidase 1)
- GLDN (gliomedin)
- GNLY (granulysin)
- GPR68 (G protein-coupled receptor 68)
- GUCY2D (guanylate cyclase 2D, retinal)
- HOXD1 (homeobox D1)
- ISM1 (isthmin 1)
- KCNJ2 (potassium inwardly rectifying channel subfamily J member 2)
- KCNN4 (potassium calcium-activated channel subfamily N member 4)
- KIAA1217 (KIAA1217)
- LGALS1 (galectin 1)
- MGAT4D (MGAT4 family member D)
- MICAL2 (microtubule associated monooxygenase, calponin and LIM domain containing 2)
- MXRA8 (matrix remodeling associated 8)
- MYBPH (myosin binding protein H)
- MYL4 (myosin light chain 4)
- MYO1G (myosin IG)
- NKX2-8 (NK2 homeobox 8)
- NOD1 (nucleotide binding oligomerization domain containing 1)
- NRP2 (neuropilin 2)
- OR10J5 (olfactory receptor family 10 subfamily J member 5)
- OR4D10 (olfactory receptor family 4 subfamily D member 10)
- OR4D6 (olfactory receptor family 4 subfamily D member 6)
- OR5A1 (olfactory receptor family 5 subfamily A member 1)
- OR5A2 (olfactory receptor family 5 subfamily A member 2)
- OR5AN1 (olfactory receptor family 5 subfamily AN member 1)
- OR6C65 (olfactory receptor family 6 subfamily C member 65)
- P3H1 (prolyl 3-hydroxylase 1)
- P3H3 (prolyl 3-hydroxylase 3)
- P4HA2 (prolyl 4-hydroxylase subunit alpha 2)
- PASK (PAS domain containing serine/threonine kinase)
- PDLIM7 (PDZ and LIM domain 7)
- PEBP4 (phosphatidylethanolamine binding protein 4)
- PLAU (plasminogen activator, urokinase)
- PLAUR (plasminogen activator, urokinase receptor)
- PLB1 (phospholipase B1)
- PLEKHG3 (pleckstrin homology and RhoGEF domain containing G3)
- PODNL1 (podocan like 1)
- PPP1R7 (protein phosphatase 1 regulatory subunit 7)
- PRR5L (proline rich 5 like)
- RAB13 (RAB13, member RAS oncogene family)
- RCN3 (reticulocalbin 3)
- RNF181 (ring finger protein 181)
- RNF19B (ring finger protein 19B)
- RSPO4 (R-spondin 4)
- RTN4RL2 (reticulon 4 receptor like 2)
- S100A13 (S100 calcium binding protein A13)
- S100A4 (S100 calcium binding protein A4)
- S100A5 (S100 calcium binding protein A5)
- S100A6 (S100 calcium binding protein A6)
- SAMD4A (sterile alpha motif domain containing 4A)
- SLC22A31 (solute carrier family 22 member 31)
- SLC25A48 (solute carrier family 25 member 48)
- SPTB (spectrin beta, erythrocytic)
- ST3GAL5 (ST3 beta-galactoside alpha-2,3-sialyltransferase 5)
- STING1 (stimulator of interferon response cGAMP interactor 1)
- SYT12 (synaptotagmin 12)
- TMPRSS6 (transmembrane serine protease 6)
- TNFSF4 (TNF superfamily member 4)
- TREH (trehalase)
- TXNDC17 (thioredoxin domain containing 17)
- ZFYVE19 (zinc finger FYVE-type containing 19)
